# nuclear lumen (GO:0031981)

Organism: Danio rerio
Source: FishEnrichr library GO Cellular Component 2018
Set type: genes annotated to a Gene Ontology cellular component

Genes (280):
psme3, wdr36, ppig, exosc8, mrnip, utp23, LOC101885450, hnrnpaba, qrich1, mier3a, top1b, rbm14b, sap30l, top1a, hnrnpabb, urb2, mbnl2, timeless, exosc1, wdr74, psme1, si:dkey-210j14, mbnl3, ftsj3, LOC101882465,
cops9, wdr46, utp11, prkrip1, trip12, kpna5, nom1, kpnb1, baiap2b, nsun5, mier1b, pum3, si:ch73-138e16, rasl11a, npm1b, rnps1, exosc7, thoc5, exosc9, psmc5, dedd2, rnf6, mybbp1a, tut1, exosc5,
junba, si:ch73-55i23, pdcd11, rrp8, emg1, gnl3l, psmc1a, ubr4, mak16, LOC101887157, mta1, dhx37, nr2c2ap, ikzf1, si:dkeyp-68b7, exosc4, maml1, rmp64, anapc4, nktr, si:dkey-57h18, brix1, nkrf, snrnp48, tent4a,
utp20, lin9, dazap1, znf692, plk4, bms1, adarb1a, ikzf5, aatf, lsm6, nip7, tdp2b, rad23b, zbtb16b, abt1, zgc:113377, dscc1, nsa2, nol7, ddb2, psmc6, pinx1, si:ch73-299h12, pa2g4b, rad23ab,
gnl2, adarb2, si:ch211-59o9, wrn, rnf213b, LOC100332847, msh2, tardbp, nle1, nipblb, rbm19, rps19bp1, dis3l, tfe3a, kpna1, psmc3, mta2, hnrnpdl, n4bp1, mphosph6, baiap2l1a, LOC100538333, psmd12, june, tnpo2a,
acot7, ikzf2, baiap2l1b, wdr12, nasp, mier1a, exosc6, kpna6, recql, npm1a, mrto4, rpf1, upf3a, psmc2, zc3h10, zgc:101699, samtor, brca2, exosc3, setd4, top1mt, aopep, rpf2, mta3, msi1,
nop2, msi2b, zmym2, krr1, znf148, nat10, eri1, rnf169, nipbla, pa2g4a, msi1a, adar, si:ch73-109d9, phf8, msi2a, jund, mbnl1, ngdn, rbm48, utp3, si:ch211-173p18, dhx33, ipo5, psme2, nol10,
srsf11, psmc1b, xtbd1, nfyc, bud23, tardbpa, msh5, jmjd6, cdkn2aip, dedd, zgc:113102, gckr, zgc:158689, sec13, psmc4, rel, zgc:174574, srek1, dhx9, srrt, sart3, fam32a, klf3, npm2b, rcl1,
mitfa, ipo4, bysl, tnpo1, si:ch73-144d13, znf1001, rlim, npm2a, fcf1, nolc1, mier2, rrp36, si:ch211-266o15, myf5, baiap2a, dis3, nol11, meaf6, ilf2, frg1, golga3, mier3b, si:ch211-166g5, si:dkey-251i10, shq1,
hnrnpd, noc4l, utp25, noc2l, spo11, spty2d1, maml3, phf2, adad1, numa1, imp4, junbb, nup93, LOC101884037, zmym4.1, cdc14b, kri1, nop16, dcaf13, llph, katnbl1, rrs1, nusap1, cenpw, adarb1b,
ebna1bp2, si:ch211-195b21, msh4, relb, fbl, gnl3, rela, rad23aa, baiap2l2a, zbtb12, zbtb25, sdad1, rps13, zgc:173742, mitfb, jun, setd3, surf6, exosc2, baiap2l2b, wdr55, eif6, sf3b4, ppid, upf3b,
adad2, rbm28, pes1, pno1, blm
